GO term: membrane repolarization during ventricular cardiac muscle cell action potential
Species: Gallus gallus
Database: Gene Ontology annotations
Description: The process in which ions are transported across a membrane such that the ventricular cardiomyocyte membrane potential changes in the direction from the positive membrane potential at the peak of the action potential towards the negative resting potential.
Identifier: GO:0098915
Parent terms: is a membrane repolarization during cardiac muscle cell action potential; is a ventricular cardiac muscle cell membrane repolarization; part of ventricular cardiac muscle cell action potential
Aspect: biological process
Evidence codes: IEA electronic annotation

Genes annotated directly: involved in, IEA (10):
A0A8V1A1B4 DLG1 KCNE1 KCNE2 KCNE3 KCNE4 KCNE5 KCNH2 KCNJ8 KCNQ1
